microRNA set: RP11-19P22.8
Species: Homo sapiens
Database: miEAA, NPInter mature

microRNAs (9):
- hsa-miR-329-3p
- hsa-miR-431-5p
- hsa-miR-362-5p
- hsa-miR-19b-1-5p
- hsa-miR-34a-3p
- hsa-miR-382-5p
- hsa-miR-34c-5p
- hsa-miR-758-3p
- hsa-miR-136-3p
